Organism: Mus musculus
Source: Rat Genome Database disease ontology annotations
Evidence codes: IAGP association of genotype and phenotype; IMP mutant phenotype; ISO sequence orthology

Genes annotated directly (4):
- Rp2: ISO from ClinVar
- Rpgr: IAGP from MouseDO; IAGP PMID:22563472; IMP PMID:10725384; 11 more
- Iqcb1 (IQ calmodulin-binding motif containing 1): severity, ISO PMID:21857984; ISO PMID:22183348
- Rpgrip1l (Rpgrip1-like): severity, ISO PMID:22183348

Disease: retinitis pigmentosa 3
A retinitis pigmentosa that has material basis in mutation in the RPGR gene on chromosome Xp11.
Identifier: DOID:0110414
Synonyms: choroidoretinal degeneration with retinal reflex in heterozygous women; Progressive retinal atrophy, X-linked, type 1; Progressive retinal atrophy, X-linked, type 2; retinitis pigmentosa 15; RP15; RP3
Parent terms: is a X-linked monogenic disease; is a retinitis pigmentosa
